Disease: Charcot-Marie-Tooth disease type 2R
Species: Homo sapiens
Database: Alliance of Genome Resources disease annotations
Description: A Charcot-Marie-Tooth disease type 2 that has material basis in homozygous or compound heterozygous mutation in the TRIM2 gene on chromosome 4q.
Identifier: DOID:0110161
Synonyms: CHARCOT-MARIE-TOOTH DISEASE, AXONAL, AUTOSOMAL RECESSIVE, TYPE 2R; Charcot-Marie-Tooth disease, axonal, type 2R; CHARCOT-MARIE-TOOTH NEUROPATHY, AXONAL, TYPE 2R; Charcot-Marie-Tooth neuropathy, type 2R; CMT2R
Parent terms: is a Charcot-Marie-Tooth disease type 2; is a autosomal recessive disease
Evidence codes: IAGP association of genotype and phenotype

Associated genes (1):
- TRIM2 (tripartite motif containing 2): implicated, IAGP
